PMC3728595-srep02327-s1.pdf-17-POU2F2 POU2F2
Homo sapiens, Enrichr library Rummagene transcription factors

Study: PMC3728595
Set type: gene sets mined from supplementary tables of open-access papers
Resource: https://rummagene.com/

Genes (76):
- PWWP2B (PWWP domain containing 2B)
- PDIA3 (protein disulfide isomerase family A member 3)
- CRAMP1 (cramped chromatin regulator 1)
- NCOA3 (nuclear receptor coactivator 3)
- TRAF3IP2 (TRAF3 interacting protein 2)
- CRTC2 (CREB regulated transcription coactivator 2)
- IFI35 (interferon induced protein 35)
- ATP2A2 (ATPase sarcoplasmic/endoplasmic reticulum Ca2+ transporting 2)
- MMP11 (matrix metallopeptidase 11)
- UBTF (upstream binding transcription factor)
- SLC41A2 (solute carrier family 41 member 2)
- KLHL2 (kelch like family member 2)
- SIDT2 (SID1 transmembrane family member 2)
- INTS14 (integrator complex subunit 14)
- CLCN7 (Cl-/H+ antiporter 7)
- PRDM4 (PR/SET domain 4)
- GRB2 (growth factor receptor bound protein 2)
- KCNG1 (potassium voltage-gated channel modifier subfamily G member 1)
- PAPSS1 (3'-phosphoadenosine 5'-phosphosulfate synthase 1)
- PCF11 (PCF11 cleavage and polyadenylation factor subunit)
- SNX1 (sorting nexin 1)
- RSAD1 (radical S-adenosyl methionine domain containing 1)
- SERPINB9 (serpin family B member 9)
- GOLGB1 (golgin B1)
- KDELR2 (KDEL endoplasmic reticulum protein retention receptor 2)
- CARNS1 (carnosine synthase 1)
- TRIM65 (tripartite motif containing 65)
- CYBB (cytochrome b-245 beta chain)
- SFMBT1 (Scm like with four mbt domains 1)
- CLTC (clathrin heavy chain)
- CCNL2 (cyclin L2)
- ZNF335 (zinc finger protein 335)
- CR1 (complement C3b/C4b receptor 1 (Knops blood group))
- GPR132 (G protein-coupled receptor 132)
- SLC38A5 (solute carrier family 38 member 5)
- SRRM1 (serine and arginine repetitive matrix 1)
- VCP (valosin containing protein)
- RERE (arginine-glutamic acid dipeptide repeats)
- PLOD1 (procollagen-lysine,2-oxoglutarate 5-dioxygenase 1)
- CNTRL (centriolin)
- XPOT (exportin for tRNA)
- TMEM184B (transmembrane protein 184B)
- USP38 (ubiquitin specific peptidase 38)
- PSTPIP1 (proline-serine-threonine phosphatase interacting protein 1)
- ZNF786 (zinc finger protein 786)
- ARHGEF1 (Rho guanine nucleotide exchange factor 1)
- MAU2 (MAU2 sister chromatid cohesion factor)
- CR1L (complement C3b/C4b receptor 1 like)
- DLAT (dihydrolipoamide S-acetyltransferase)
- ANK1 (ankyrin 1)
- ZSCAN18 (zinc finger and SCAN domain containing 18)
- POU2AF1 (POU class 2 homeobox associating factor 1)
- TSPAN33 (tetraspanin 33)
- EIF2S2 (eukaryotic translation initiation factor 2 subunit beta)
- FOXJ2 (forkhead box J2)
- SYTL3 (synaptotagmin like 3)
- GBA1 (glucosylceramidase beta 1)
- LBH (LBH regulator of Wnt signaling pathway)
- MPC1 (mitochondrial pyruvate carrier 1)
- LCK (LCK proto-oncogene, Src family tyrosine kinase)
- GNAS (GNAS complex locus)
- FAHD2A (fumarylacetoacetate hydrolase domain containing 2A)
- SARM1 (sterile alpha and TIR motif containing 1)
- MAP4K2 (mitogen-activated protein kinase kinase kinase kinase 2)
- TMEM258 (transmembrane protein 258)
- POLR1E (RNA polymerase I subunit E)
- MBTPS1 (membrane bound transcription factor peptidase, site 1)
- FAHD2B (fumarylacetoacetate hydrolase domain containing 2B)
- SPINT1 (serine peptidase inhibitor, Kunitz type 1)
- RAB37 (RAB37, member RAS oncogene family)
- CLPTM1L (CLPTM1 like)
- CIITA (class II major histocompatibility complex transactivator)
- HTT (huntingtin)
- PPM1F (protein phosphatase, Mg2+/Mn2+ dependent 1F)
- KMT2E (lysine methyltransferase 2E (inactive))
- PAPOLG (poly(A) polymerase gamma)
